# neutrophil activation involved in immune response

Organism: Bos taurus
Source: Gene Ontology annotations
Aspect: biological process
Evidence codes: IBA biological aspect of ancestor; IEA electronic annotation; ISS sequence or structural similarity

The change in morphology and behavior of a neutrophil resulting from exposure to a cytokine, chemokine, cellular ligand, or soluble factor, leading to the initiation or perpetuation of an immune response.

Genes annotated directly (5):
- TYROBP (transmembrane immune signaling adaptor TYROBP): involved in, IBA
- DNASE1L3 (deoxyribonuclease 1L3): involved in, IEA
- FCER1G (Fc epsilon receptor Ig): involved in, IEA
- DNASE1 (deoxyribonuclease 1): involved in, IEA; ISS PMID:29191910
- SYK (spleen associated tyrosine kinase): involved in, IBA; IEA

Further genes annotated to more specific terms (3):
- STXBP2 (syntaxin binding protein 2)
- STXBP3 (syntaxin binding protein 3)
- VAMP7 (vesicle associated membrane protein 7)

Identifier: GO:0002283
Parent terms: is a myeloid cell activation involved in immune response; is a neutrophil activation
Child terms with annotated genes: neutrophil degranulation (3)
